GO term: hedgehog receptor activity
Species: Canis lupus familiaris
Database: Gene Ontology annotations
Description: Combining with a member of the hedgehog protein family and transmitting the signal across the membrane to initiate a change in cell activity.
Identifier: GO:0008158
Synonyms: patched activity
Parent terms: is a transmembrane signaling receptor activity
Aspect: molecular function
Evidence codes: IBA biological aspect of ancestor; IEA electronic annotation

Genes annotated directly (2):
- PTCH1 (patched 1): enables, IEA
- PTCH2 (patched 2): enables, IEA; IBA
